Organism: Sus scrofa
Source: Gene Ontology annotations
Aspect: biological process
Evidence codes: IEA electronic annotation

Genes annotated directly (3):
- TFAP2B (transcription factor AP-2 beta): involved in, IEA
- STRA6 (signaling receptor and transporter of retinol STRA6): involved in, IEA
- FOXF1 (forkhead box F1): involved in, IEA

GO term: ductus arteriosus closure
The morphogenesis process in which the ductus arteriosus changes to no longer permit blood flow after birth. The ductus arteriosus is the shunt between the aorta and the pulmonary artery which allows blood to bypass the fetus' lungs.
Identifier: GO:0097070
Parent terms: is a artery morphogenesis
